# Klebsiella

Organism: Homo sapiens
Source: Enrichr library Rare Diseases AutoRIF Gene Lists
Set type: genes associated with a disease
Resource: https://amp.pharm.mssm.edu/geneshot/

Genes (102):
ABR ACE ADM AFM AGA AHR ANG APC ATM BAD BCR BORA C2 C3 CASP3 CCL2 CCS CD14 CD4 CHIA CIC CIT COIL CPE CRP
CXCL1 CXCL2 DAO DHFR DPT DST ECD EMB FOS GALP GAN HAMP HBA1 HEXA HLA-B HP IL10 IL17C IL1B INS ITCH KIT KL KY LCN2
LDHA MAG MAL MARCO MBP MIP MSC MSN MYD88 NLRP3 NPS NRL OMP PAH PALM PDC PGP PIP POLE POLL POR PREP PTS RARA REL
REN RHO SAT2 SP4 SPR SRC SRI SRL SRM ST14 ST20 STAR STAT3 STS TAFAZZIN TANK TG TLE5 TLR2 TLR4 TNF TOP2A TOX TYR VIM
VIP VIT
